# Mesenchymal stromal cell, Umbilical cord blood

Organism: Homo sapiens
Source: CellMarker 2.0
Tissue: Umbilical cord blood
Condition: normal

Marker genes (5):
- ENG (endoglin): experiment (PMID 20037738)
- THY1 (Thy-1 cell surface antigen): reported as CD90; experiment (PMID 20037738)
- CD44 (CD44 molecule (IN blood group)): experiment (PMID 20037738)
- NT5E (5'-nucleotidase ecto): reported as CD73; experiment (PMID 20037738)
- NGFR (nerve growth factor receptor): reported as CD271; experiment (PMID 23619775)

Cell Ontology: CL:0000134
Papers: High harvest yield, high expansion, and phenotype stability of CD146 mesenchymal stromal cells from whole primitive human umbilical cord tissue. Journal of biomedicine & biotechnology 2009 (PMID 20037738) | Role of CD271 enrichment in the isolation of mesenchymal stromal cells from umbilical cord blood. Cell biology international 2013 (PMID 23619775)
